# E2F3

Organism: Homo sapiens
Source: miEAA, TransmiR Transcription factors precursor

microRNAs (207):
hsa-mir-3912, hsa-mir-454, hsa-mir-1285-1, hsa-mir-8066, hsa-mir-6799, hsa-mir-761, hsa-mir-3662, hsa-mir-30c-1, hsa-mir-1307, hsa-mir-3610, hsa-mir-6758, hsa-mir-16-2, hsa-mir-3175, hsa-mir-6803, hsa-mir-6780a, hsa-mir-1255b-2, hsa-mir-3143, hsa-mir-1236, hsa-mir-589, hsa-mir-640, hsa-mir-643, hsa-mir-548u, hsa-mir-4651, hsa-mir-4511, hsa-mir-5004,
hsa-mir-6806, hsa-mir-6776, hsa-mir-6862-2, hsa-mir-548l, hsa-mir-6752, hsa-mir-4727, hsa-mir-34a, hsa-mir-15b, hsa-mir-301a, hsa-mir-195, hsa-mir-4444-1, hsa-mir-6748, hsa-mir-3180-2, hsa-mir-593, hsa-mir-6741, hsa-mir-4730, hsa-mir-3180-3, hsa-mir-762, hsa-mir-4438, hsa-mir-4706, hsa-mir-1225, hsa-mir-19b-1, hsa-mir-7109, hsa-mir-6789, hsa-mir-146b,
hsa-mir-6862-1, hsa-mir-3180-1, hsa-mir-1180, hsa-mir-4784, hsa-mir-18a, hsa-mir-4648, hsa-mir-6751, hsa-mir-597, hsa-mir-6505, hsa-mir-320b-2, hsa-mir-3198-2, hsa-mir-5695, hsa-mir-6770-3, hsa-mir-632, hsa-mir-6802, hsa-mir-3157, hsa-mir-1303, hsa-mir-6778, hsa-mir-106b, hsa-mir-6783, hsa-mir-4448, hsa-mir-6797, hsa-mir-6865, hsa-mir-3618, hsa-mir-4504,
hsa-mir-4750, hsa-mir-5787, hsa-mir-2467, hsa-mir-16-1, hsa-let-7i, hsa-mir-7110, hsa-mir-6798, hsa-mir-6877, hsa-mir-320a, hsa-mir-4517, hsa-mir-4440, hsa-mir-3124, hsa-mir-5087, hsa-mir-940, hsa-mir-2909, hsa-mir-6879, hsa-mir-4519, hsa-mir-6759, hsa-mir-611, hsa-mir-6511b-1, hsa-mir-544b, hsa-mir-4503, hsa-mir-3677, hsa-mir-5009, hsa-mir-4741,
hsa-mir-25, hsa-mir-6801, hsa-mir-3655, hsa-mir-6766, hsa-mir-6770-1, hsa-mir-335, hsa-mir-4738, hsa-mir-942, hsa-mir-6125, hsa-mir-155, hsa-mir-1289-1, hsa-mir-1306, hsa-mir-4655, hsa-mir-4659a, hsa-mir-17, hsa-mir-200b, hsa-mir-877, hsa-mir-6804, hsa-mir-7106, hsa-mir-4653, hsa-mir-4716, hsa-mir-9-2, hsa-mir-609, hsa-mir-4755, hsa-mir-1227,
hsa-mir-4441, hsa-mir-933, hsa-mir-148b, hsa-mir-943, hsa-mir-6735, hsa-mir-5094, hsa-mir-3130-2, hsa-mir-3652, hsa-mir-6883, hsa-mir-20a, hsa-mir-12136, hsa-mir-10397, hsa-mir-5706, hsa-mir-4751, hsa-mir-6780b, hsa-mir-5187, hsa-mir-92a-1, hsa-mir-7976, hsa-mir-6864, hsa-mir-4638, hsa-mir-5001, hsa-mir-12119, hsa-mir-499a, hsa-mir-3913-1, hsa-mir-4779,
hsa-mir-6077, hsa-mir-6831, hsa-mir-6854, hsa-mir-4485, hsa-mir-639, hsa-mir-548d-1, hsa-mir-15a, hsa-mir-3146, hsa-mir-3180-4, hsa-mir-1539, hsa-mir-6857, hsa-mir-6819, hsa-mir-4728, hsa-mir-19a, hsa-mir-548e, hsa-mir-6866, hsa-mir-8072, hsa-mir-586, hsa-mir-1291, hsa-mir-4781, hsa-mir-6747, hsa-mir-1178, hsa-mir-4707, hsa-mir-580, hsa-mir-6825,
hsa-mir-93, hsa-mir-6878, hsa-mir-4745, hsa-mir-1278, hsa-mir-4435-2, hsa-mir-1183, hsa-mir-5585, hsa-mir-4512, hsa-mir-3165, hsa-let-7a-5p, hsa-mir-7-1, hsa-mir-27b, hsa-mir-3180-5, hsa-mir-1266, hsa-mir-6840, hsa-mir-1322, hsa-mir-4666a, hsa-mir-1255a, hsa-mir-3122, hsa-mir-4657, hsa-mir-8055, hsa-mir-6511a-1, hsa-mir-4642, hsa-mir-21, hsa-mir-4660,
hsa-mir-30e, hsa-mir-591, hsa-mir-6832, hsa-mir-3163, hsa-mir-4744, hsa-mir-636, hsa-mir-3654
